Organism: Homo sapiens
Source: miEAA, miRTarBase mature

microRNAs (3):
hsa-miR-124-3p, hsa-miR-30a-5p, hsa-miR-98-5p

microRNA set: AVEN
